Compounds and their targets, Probes & Drugs
Organism: Homo sapiens
Each line gives the genes, then the name.

ELANE (covalent) -> PD136151
ELANE (covalent) -> PD136153
ELANE (covalent) -> PD136155
ELANE (covalent) -> PD136157
ELANE (covalent) -> PD136159
ELANE (covalent) -> PD136161
ELANE (covalent) -> PD136163
ELANE (covalent) -> PD136165
ELANE (covalent) -> PD136167
ELANE (covalent) -> PD136169
ELANE (covalent) -> PD136171
ELANE (covalent) -> PD136173
ELANE (covalent) -> PD136175
ELANE (covalent) -> PD136177
ELANE (covalent) -> PD136179
ELANE (covalent) -> PD136181
ELANE (covalent) -> PD136183
ELANE (covalent) -> PD136185
ELANE (covalent) -> PD136187
ELANE (covalent) -> PD136189
ELANE (covalent) -> PD136191
ELANE (covalent) -> PD136192
ELANE (covalent) -> PD136193
ELANE (covalent) -> PD136194
ELANE (covalent) -> PD136195
ELANE (covalent) -> PD136196
ELANE (covalent) -> PD136197
ELANE (covalent) -> PD136198
ELANE (covalent) -> PD136199
ELANE (covalent) -> PD136200
ELANE (covalent) -> PD136201
ELANE (covalent) -> PD136202
ELANE (covalent) -> PD136203
ELANE (covalent) -> PD136205
ELANE (covalent) -> PD136207
ELANE (covalent) -> PD136209
ELANE (covalent) -> PD136211
ELANE (covalent) -> PD136213
ELANE (covalent) -> PD136607
ELANE (covalent) -> PD136609
